GO term: response to metal ion
Species: Danio rerio
Database: Gene Ontology annotations
Description: Any process that results in a change in state or activity of a cell or an organism (in terms of movement, secretion, enzyme production, gene expression, etc.) as a result of a metal ion stimulus.
Identifier: GO:0010038
Synonyms: response to metal
Parent terms: is a response to chemical
Child terms with annotated genes: response to iron ion (2); response to manganese ion (1); response to zinc ion (13); response to nickel cation (3); response to cobalt ion (1); response to cadmium ion (9); response to copper ion (10); response to calcium ion (15); response to platinum ion (3); cellular response to metal ion (16); stress response to metal ion (5)
Aspect: biological process
Evidence codes: IDA direct assay; IEA electronic annotation

Genes annotated directly (3):
- mt2 (metallothionein 2): acts upstream of or within, IDA PMID:15245916; IDA PMID:16690118; IDA PMID:18987288; IDA PMID:26354112
- slc11a2 (solute carrier family 11 member 2): acts upstream of or within, IDA PMID:18987288
- sod1 (superoxide dismutase 1, soluble): acts upstream of or within, IDA PMID:17855494

Genes annotated directly: involved in, IEA (4):
- b2m (beta-2-microglobulin)
- b2ml (beta-2-microglobulin, like)
- mtf1 (metal-regulatory transcription factor 1)
- zgc:63972 (zgc:63972)

Further genes annotated to more specific terms (45):
abcb7, abcc1, adgrv1, atp6v0d1, cat, cpne1, cpne2, cpne3, cpne4b, cpne5b, cpne7, cpne8, cygb1, entpd1, entpd2a.2, entpd2b, glra1, gpr68, hvcn1, kcnmb3, mt-co1, nt5e, pcxb, pkd2, rad51,
rasa4, rasal1a, s100p, slc25a24, slc30a10, slc30a1a, slc30a1b, slc30a2, slc30a4, slc30a5, slc31a1, slc39a10, slc39a3, slc40a1, sumo1, tap2a, tlr4al, tlr4ba, tlr4bb, trpv6
